# TTF1 (transcription termination factor 1)

Organism: Homo sapiens
Source: ChEA3, GTEx co-expression library
Content: the 300 genes whose expression follows the factor's most closely across GTEx samples

Co-expressed genes (300):
MCPH1, INTS12, GPN3, UPF2, NSMCE2, CDC5L, CSDE1, BRF2, PSMC1, HMGN3-AS1, USP39, ZNF407, TYW2, ALKBH1, KIAA1143, KPNA4, GTPBP8, RPAP3, MTFMT, RNASEH1, ZSCAN21, PRPF18, CASP8AP2, TRMT61B, GIN1,
ZNG1B, ZNF383, KLHL27, PLAA, TTC33, ABCB7, SLC7A6OS, PCGF6, UBE3A, KBTBD4, POLR3GL, ZNF322, SDAD1P1, PHF20, DDX19A, ZCCHC4, BECN1, RPA1, WBP4, MAP3K20, WDCP, HAT1, WDR70, COPS2, THAP1,
PPP3CC, NEXN, CHCHD3, ZNF197, PRKRA, UBXN2A, ANAPC10, FASTKD2, FILIP1, TAF3, DDX59, ZNF17, FAM185A, ABRAXAS1, MRPL9, TIMM23B, APOOL, CNOT4, MEMO1, VRK2, IPO7, TATDN1, POPDC1, CBLL1, RRP15,
KPNA3, CRNKL1, TMOD1, DYM, GNPAT, ZNF84, ALKBH8, TIGD7, PSMD7, ZNF619, TNPO3, GEMIN2, ADSL, ABRAXAS2, LARP7, TMEM186, ASNSD1, KPNA1, FYTTD1, TRAPPC2B, CNBP, TOX4, C5orf22, CEBPZ, CDKAL1,
ZNF106, MNAT1, DNAJC24, GYG1, MRPS18C, MTCP1, PAIP1, TMEM38B, RBM27, KRR1, MTERF3, MKLN1-AS, ZNF174, UTP11, POLA1, CFL2, RAF1, ZNF41, MTREX, ZNF778, EPM2A, MMADHC, TRIM52-AS1, GEMIN5, KARS1,
QRSL1, PDCD2L, HCCS, AP4E1, TMLHE, SVIL, CWC27, PHTF2, GNL3L, FYCO1, CDC73, SRRD, CUL4A, C22orf39, MEF2D, ASB2, SMG1P5, AIMP2, ZNF71, MITF, SMNDC1, DPH6, UBR3, NFE2L1, ATE1,
NFATC3, CCDC43, SNORA31B, PARVB, COPS5, MRPS31, EIF3C, SATL1, CLIP1, RPF1, ZNF480, AIMP1, ENTPD1-AS1, RAB12, POLR2B, OTUD6B, RP9, E2F6, ZNF79, NUBP1, ZSCAN20, MLH1, PYROXD1, MMGT1, NEDD1,
FASTKD5, MALSU1, CUL5, RAB30-DT, RAD23A, CEP63, ICE1, ZNF70, C19orf47, SYNC, PRIMPOL, DCAF6, TSTD2, VPS37A, SGCA, KANSL2, ZCCHC10, NFU1, MRPS9, MTRF1L, CMYA5, COX10, THTPA, ZNF639, SERF1A,
TAF12-DT, MBNL1, NAA30, PURA, PDAP1, RBM18, USO1, ZC3H10, THRAP3, ZC3HC1, SLU7, PITPNA-AS1, METTL22, KCTD18, YAF2, CHURC1, THAP6, UFSP2, SLC2A4, CUL2, SMAP1, NAF1, CWC22, RWDD1, ZNF527,
TRIM32, PROB1, DDX1, COPS3, FRG1, ZCWPW2, PDCL3, HEXIM2, STAG1, POPDC1-AS1, PUDP, KRABD2, ATF1, PPP2R5E, PRMT5, EIF2S1, USP13, RAP2C-AS1, BCL2L13, NTAQ1, NRDE2, NR2C2, OGFOD1, ECPAS, SLAIN2,
ZNF805, NKAP, MRPL10, MAVS, PRKAR2A, CDV3, USP28, MYNN, VEZF1, CCDC32, MED4, ERCC6L2-AS1, LIPT1, METTL25, MYO18B, RIOK2, PRKAA2, ASB8, PSMA7, CAPZA2, CCDC59, KPNA6, PPP6C, CHRAC1, MRPL1,
LNPEP, KCMF1, SRFBP1, COQ7, CCDC127, ASCC1, PPTC7, LENG1, SLC38A1, TSR1, MAPDA, SETD3, TAB2, PET117, EGLN1, EIF2B3, USP9X, DEK, TPRKB, CDYL, ADPRH, PTGES3L, DHX29, SP4, PRKAG1
